Organism: Mus musculus
Source: miEAA, miRBase Seed family mature

microRNAs (1):
- mmu-miR-3572-3p

microRNA set: ACACUUG
